Regulator: ERCC6 (ERCC excision repair 6, chromatin remodeling factor)
Species: Homo sapiens
Database: RegNetwork

Targets (10):
- CHEK2 (checkpoint kinase 2)
- ERCC5 (ERCC excision repair 5, endonuclease)
- ERCC8 (ERCC excision repair 8, CSA ubiquitin ligase complex subunit)
- GTF2E2 (general transcription factor IIE subunit 2)
- PARP1 (poly(ADP-ribose) polymerase 1)
- POLR2A (RNA polymerase II subunit A)
- RNF11 (ring finger protein 11)
- TP53 (tumor protein p53)
- XAB2 (XPA binding protein 2)
- XPA (XPA, DNA damage recognition and repair factor)
